Organism: Homo sapiens
Source: Probes & Drugs

Targets (6):
- CYP2C9 (cytochrome P450 family 2 subfamily C member 9): biochemical pActivity 4.9
- CYP2D6 (cytochrome P450 family 2 subfamily D member 6 (gene/pseudogene)): biochemical pActivity 4.75
- LAP (Laryngeal adductor paralysis): biochemical pActivity 4.61
- LMNA (lamin A/C): biochemical pActivity 7.7
- NPC1 (NPC intracellular cholesterol transporter 1): biochemical pActivity 5.5
- RAB9A (RAB9A, member RAS oncogene family): biochemical pActivity 5.5

Compound: PD230618
